T cells, Liver
Homo sapiens, singleCellBase

Subtypes: T helper 17 cells; Cytotoxic T cells; Cytotoxic T helper 1; Gamma delta T cells; Naive T cells; Effector T cells; Exhausted T cells
Papers: Host-Viral Infection Maps Reveal Signatures of Severe COVID-19 Patients | Single-cell analysis reveals cancer stem cell heterogeneity in hepatocellular carcinoma | Liver Immune Profiling Reveals Pathogenesis and Therapeutics for Biliary Atresia | Single cell RNA sequencing of Human liver reveals distinct intrahepatic macrophage populations | Chronic Liver Disease in Humans Causes Expansion and Differentiation of Liver Lymphatic Endothelial cellss
Tissue: Liver

Markers, PMID 32479746 (2):
IL23A CCR6

Markers, PMID 29315726 (2):
- CD3E (CD3 epsilon subunit of T-cell receptor complex)
- CD8A (CD8 subunit alpha)

Markers, PMID 33248023 (2):
GZMK, GZMA

Markers, PMID 33248023 (2):
- CXCR3 (C-X-C motif chemokine receptor 3)
- IFNG (interferon gamma)

Markers, PMID 32479746 (1):
- TRGC1 (T cell receptor gamma constant 1)

Markers, PMID 30348985 (1):
- CD69 (CD69 molecule)

Markers, PMID 31156626 (1):
- CD3

Markers, PMID 31588021 (2):
CCR7, CD4

Markers, PMID 31588021 (6):
CD2, CD3D, CD3E, CD3G, CD8A, GNLY

Markers, PMID 31966074 (1):
- CORO1A__D52__D3D__TM2A__OPX__CL4__ZMA__CL5__XCL13__CL3

Markers, PMID 32611686 (2):
- IL7R (interleukin 7 receptor)
- CD8A (CD8 subunit alpha)

Markers, PMID 32611686 (5):
- CTLA4 (cytotoxic T-lymphocyte associated protein 4)
- HAVCR2 (hepatitis A virus cellular receptor 2)
- LAG3 (lymphocyte activating 3)
- PDCD1 (programmed cell death 1)
- TIGIT (T cell immunoreceptor with Ig and ITIM domains)

Markers, PMID 32976798 (3):
- IL7R (interleukin 7 receptor)
- CD3E (CD3 epsilon subunit of T-cell receptor complex)
- CD8A (CD8 subunit alpha)

Markers, PMID 33357445 (2):
CD3D, CD3G
